# Acinar cell carcinoma of pancreas

Organism: Homo sapiens
Source: DisGeNET, all sources
Class: Neoplastic Process

Score below 0.1, mostly text-mined (10):
BRCA2, AFP, TP53, BCL10, APC, BRCA1, CDKN2A, CTNNB1, CELA1, STK11

UMLS: C0279661
